# positive regulation of mesenchymal cell proliferation

Organism: Sus scrofa
Source: Gene Ontology annotations
Aspect: biological process
Evidence codes: IEA electronic annotation; ISS sequence or structural similarity

The process of activating or increasing the rate or extent of mesenchymal cell proliferation. Mesenchymal cells are loosely organized embryonic cells.

Genes annotated directly (3):
- CHRD (chordin): involved in, IEA
- LRP5 (LDL receptor related protein 5): involved in, IEA
- SOX9 (SRY-box transcription factor 9): involved in, ISS

Further genes annotated to more specific terms (1):
SHH

Identifier: GO:0002053
Synonyms: up regulation of mesenchymal cell proliferation; up-regulation of mesenchymal cell proliferation; upregulation of mesenchymal cell proliferation
Parent terms: is a positive regulation of cell population proliferation; is a regulation of mesenchymal cell proliferation
Regulates: positively regulates mesenchymal cell proliferation
Child terms with annotated genes: positive regulation of mesenchymal cell proliferation involved in ureter development (1)
